microRNA set: Signaling Pathways in Glioblastoma
Species: Homo sapiens
Database: miEAA, miRPathDB WikiPathways mature

microRNAs (243):
hsa-miR-125b-5p, hsa-miR-222-3p, hsa-miR-205-5p, hsa-miR-3689e, hsa-miR-1268b, hsa-miR-22-3p, hsa-miR-221-3p, hsa-miR-214-3p, hsa-miR-370-3p, hsa-miR-519e-3p, hsa-miR-155-3p, hsa-miR-518c-5p, hsa-miR-542-3p, hsa-miR-550a-3p, hsa-miR-26a-5p, hsa-miR-133a-3p, hsa-miR-7855-5p, hsa-miR-525-5p, hsa-miR-492, hsa-miR-5572, hsa-miR-16-5p, hsa-miR-520g-5p, hsa-miR-518c-3p, hsa-miR-520a-5p, hsa-miR-152-3p,
hsa-miR-2054, hsa-miR-144-5p, hsa-miR-21-5p, hsa-miR-5191, hsa-miR-708-5p, hsa-miR-29a-3p, hsa-let-7g-5p, hsa-miR-451a, hsa-miR-4427, hsa-miR-572, hsa-miR-449a, hsa-miR-3927-5p, hsa-let-7b-5p, hsa-miR-5591-3p, hsa-let-7a-3p, hsa-miR-6503-5p, hsa-miR-300, hsa-miR-153-3p, hsa-miR-184, hsa-miR-383-5p, hsa-miR-1255a, hsa-miR-365a-3p, hsa-miR-30c-5p, hsa-miR-429, hsa-miR-452-5p,
hsa-miR-499b-3p, hsa-miR-4732-5p, hsa-miR-200b-3p, hsa-miR-146b-5p, hsa-miR-3134, hsa-miR-6074, hsa-miR-497-5p, hsa-miR-541-5p, hsa-miR-125a-5p, hsa-miR-34a-5p, hsa-miR-632, hsa-miR-9-5p, hsa-miR-101-3p, hsa-miR-139-5p, hsa-miR-585-3p, hsa-miR-5003-5p, hsa-miR-1255b-5p, hsa-miR-409-3p, hsa-miR-486-5p, hsa-miR-503-5p, hsa-miR-6838-5p, hsa-miR-206, hsa-miR-10b-5p, hsa-miR-4632-3p, hsa-miR-133b,
hsa-miR-132-3p, hsa-miR-24-3p, hsa-miR-15a-5p, hsa-miR-449b-5p, hsa-miR-4254, hsa-miR-499a-3p, hsa-miR-4689, hsa-miR-7157-5p, hsa-miR-193b-3p, hsa-miR-302a-3p, hsa-miR-26a-1-3p, hsa-miR-4310, hsa-miR-198, hsa-miR-4718, hsa-miR-126-3p, hsa-miR-892b, hsa-miR-4795-5p, hsa-miR-29c-3p, hsa-miR-15b-5p, hsa-miR-1268a, hsa-miR-23a-3p, hsa-miR-155-5p, hsa-miR-323b-3p, hsa-miR-28-5p, hsa-miR-592,
hsa-miR-212-3p, hsa-miR-27a-5p, hsa-miR-25-3p, hsa-miR-195-5p, hsa-miR-6846-3p, hsa-miR-433-3p, hsa-miR-4633-3p, hsa-miR-6500-5p, hsa-miR-203a-5p, hsa-let-7a-5p, hsa-miR-135a-5p, hsa-miR-548u, hsa-miR-340-5p, hsa-miR-494-3p, hsa-miR-5590-3p, hsa-miR-138-5p, hsa-miR-450a-2-3p, hsa-miR-663a, hsa-miR-4703-3p, hsa-miR-34b-3p, hsa-miR-200a-3p, hsa-miR-378a-3p, hsa-miR-3659, hsa-miR-624-5p, hsa-miR-16-1-3p,
hsa-miR-3689a-5p, hsa-miR-543, hsa-miR-34a-3p, hsa-miR-196b-5p, hsa-miR-202-3p, hsa-miR-499a-5p, hsa-miR-30a-5p, hsa-miR-330-3p, hsa-miR-448, hsa-miR-7849-3p, hsa-miR-574-3p, hsa-miR-487a-3p, hsa-miR-483-3p, hsa-miR-150-3p, hsa-miR-124-3p, hsa-miR-224-5p, hsa-miR-668-3p, hsa-miR-95-3p, hsa-miR-4531, hsa-miR-6859-3p, hsa-miR-384, hsa-miR-6824-3p, hsa-miR-4328, hsa-miR-196a-5p, hsa-miR-23b-3p,
hsa-miR-191-5p, hsa-miR-3617-5p, hsa-miR-7845-5p, hsa-miR-105-5p, hsa-miR-181a-5p, hsa-miR-216b-5p, hsa-miR-6808-3p, hsa-miR-223-3p, hsa-miR-4789-5p, hsa-miR-27a-3p, hsa-miR-4999-5p, hsa-miR-1185-2-3p, hsa-miR-199a-5p, hsa-miR-9-3p, hsa-miR-29b-3p, hsa-miR-34b-5p, hsa-miR-17-5p, hsa-miR-1185-1-3p, hsa-miR-146a-5p, hsa-miR-200c-3p, hsa-miR-422a, hsa-miR-6802-5p, hsa-miR-6755-5p, hsa-miR-3689f, hsa-miR-182-5p,
hsa-miR-125b-1-3p, hsa-miR-145-5p, hsa-let-7i-5p, hsa-miR-19a-3p, hsa-miR-4524b-5p, hsa-miR-4790-5p, hsa-miR-1298-5p, hsa-miR-376c-3p, hsa-let-7f-2-3p, hsa-miR-4680-3p, hsa-miR-6874-5p, hsa-miR-3144-3p, hsa-miR-425-5p, hsa-miR-3689b-5p, hsa-miR-638, hsa-miR-1537-5p, hsa-miR-3125, hsa-miR-140-5p, hsa-miR-2861, hsa-miR-98-3p, hsa-miR-4524a-5p, hsa-miR-7-5p, hsa-miR-1199-3p, hsa-miR-218-5p, hsa-miR-6841-5p,
hsa-miR-7973, hsa-miR-6835-5p, hsa-miR-181b-5p, hsa-miR-193a-3p, hsa-miR-646, hsa-miR-1972, hsa-miR-30a-3p, hsa-miR-654-3p, hsa-miR-4527, hsa-let-7c-5p, hsa-miR-4643, hsa-miR-143-3p, hsa-miR-203a-3p, hsa-miR-142-5p, hsa-miR-6764-3p, hsa-miR-3916, hsa-miR-4682, hsa-miR-6859-5p, hsa-miR-301a-5p, hsa-miR-208b-3p, hsa-miR-96-5p, hsa-miR-621, hsa-miR-106a-5p, hsa-miR-148a-5p, hsa-miR-625-3p,
hsa-miR-4288, hsa-miR-1-5p, hsa-miR-148a-3p, hsa-miR-4261, hsa-miR-6853-5p, hsa-miR-98-5p, hsa-miR-106b-5p, hsa-miR-20a-5p, hsa-miR-141-3p, hsa-miR-20b-5p, hsa-miR-326, hsa-miR-3191-5p, hsa-miR-7161-5p, hsa-miR-34c-5p, hsa-miR-424-5p, hsa-miR-185-5p, hsa-miR-376a-3p, hsa-miR-18a-5p
